GO term: Glc2Man9GlcNAc2 oligosaccharide glucosidase activity
Species: Schizosaccharomyces pombe
Database: Gene Ontology annotations
Description: Catalysis of the reaction: Glc(2)Man(9)GlcNAc(2)-[protein] + H2O = GlcMan(9)GlcNAc(2)-[protein] + beta-D-glucopyranose.
Identifier: GO:0106407
Parent terms: is a alpha-glucosidase activity
Aspect: molecular function
Evidence codes: IDA direct assay; IEA electronic annotation

Genes annotated directly (1):
- gls2 (glucan 1,3-alpha-glucosidase Gls2): enables, IDA PMID:19605557; IEA
